Organism: Homo sapiens
Source: Harmonizome dataset GO Biological Process Annotations
Set type: biological process
Association: gene-biological process associations from curated gene annotations
Measurement: association by literature curation

Genes (12):
FURIN, UBA52, NMT2, VPS37C, VPS28, VPS37A, TSG101, VPS37B, VPS37D, UBC, RPS27A, UBB

Set: viral protein processing
Any protein maturation process achieved by the cleavage of a peptide bond or bonds within a viral protein. (Gene Ontology, GO_0019082)
Link: http://amigo.geneontology.org/amigo/term/GO:0019082
